Organism: Mus musculus
Source: MSigDB 2026.2.Mm, GO biological process

Members (22):
- 4930438A08Rik (RIKEN cDNA 4930438A08 gene)
- Ambra1 (autophagy/beclin 1 regulator 1)
- Bcl6 (B cell leukemia/lymphoma 6)
- Btn2a2 (butyrophilin, subfamily 2, member A2)
- Carmil2 (capping protein regulator and myosin 1 linker 2)
- Cd46 (CD46 antigen, complement regulatory protein)
- Dusp10 (dual specificity phosphatase 10)
- Foxo3 (forkhead box O3)
- Foxp3 (forkhead box P3)
- Gimap3 (GTPase, IMAP family member 3)
- Gimap5 (GTPase, IMAP family member 5)
- Il2 (interleukin 2)
- Il2rg (interleukin 2 receptor, gamma chain)
- Il4i1 (interleukin 4 induced 1)
- Kat5 (K(lysine) acetyltransferase 5)
- Klhl25 (kelch-like 25)
- Lao1 (L-amino acid oxidase 1)
- Lgals9 (lectin, galactose binding, soluble 9)
- Socs1 (suppressor of cytokine signaling 1)
- Sox12 (SRY (sex determining region Y)-box 12)
- Tgfb1 (transforming growth factor, beta 1)
- Vsir (V-set immunoregulatory receptor)

Set: GOBP_POSITIVE_REGULATION_OF_REGULATORY_T_CELL_DIFFERENTIATION
positive regulation of regulatory T cell differentiation
Exact source: GO:0045591
